Gene set: MP_THICK_PULMONARY_INTERALVEOLAR_SEPTUM
Species: Mus musculus
Database: MSigDB 2026.2.Mm, Mammalian Phenotype Ontology
Description: increased width of the tissue intervening between two adjacent pulmonary alveoli, which consists of the basement membranes of alveolar-lining epithelium (mostly type I pneumocytes) and capillary endothelium
Exact source: MP:0001179

Members (45):
Tie1, Gyg1, Vegfa, Man1a2, Abca3, Dpp4, Pdpn, Adra2b, Sftpd, Hck, Robo1, Zmynd10, Pot1a, Ndst1, Abca12, Crh, Nos3, Tmem38b, Sgpl1, Npc2, Nr3c1, Dnaaf3, Errfi1, Hoxa5, Zswim8,
Epas1, Cav1, Npc1, Cav2, Hat1, Cdk10, Mapk8ip3, Ace2, Trps1, Slc27a4, Fbxw7, B4galt1, Lpo, Rab38, Pkdcc, Kdm6b, Egfr, Fbn1, Ctsk, Dusp1
